# RAD51C

Organism: Homo sapiens
Source: Harmonizome dataset Pathway Commons Protein-Protein Interactions
Set type: interacting protein
Association: protein-protein associations from low-throughput or high-throughput protein-protein interaction data
Measurement: association by data aggregation

RAD51 paralog C. This gene is a member of the RAD51 family. RAD51 family members are highly similar to bacterial RecA and Saccharomyces cerevisiae Rad51 and are known to be involved in the homologous recombination and repair of DNA. This protein can interact with other RAD51 paralogs and is reported to be important for Holliday junction resolution. Mutations in this gene are associated with Fanconi anemia-like syndrome. This gene is one of four localized to a region of chromosome 17q23 where amplification occurs frequently in breast tumors. Overexpression of the four genes during amplification has been observed and suggests a possible role in tumor progression. Alternative splicing results in multiple transcript variants. [provided by RefSeq, Jul 2013] (NCBI Entrez Gene Database, 5889)

Genes (42):
APP ATM ATR BRCA1 BRCA2 CACNA2D3 CDK4 DDX3X DMC1 FANCD2 FANCI H2AX H2BC1 H2BC11 H2BC12 H2BC12L H2BC13 H2BC14 H2BC15 H2BC17 H2BC21 H2BC26 H2BC3 H2BC5 H2BC7
H2BC9 H3-4 H4C6 HELQ HRNR PALB2 RAD51 RAD51B RAD51D RPA1 RPA2 RPA3 SWSAP1 UBC UBD XRCC2 XRCC3

Link: http://www.ncbi.nlm.nih.gov/gene/5889
